# positive regulation of intracellular protein transport (GO:0090316)

Organism: Caenorhabditis elegans
Source: WormEnrichr library GO Biological Process AutoRIF
Set type: genes linked to the term through PubMed papers that mention both

Genes (16):
- ain-1 (ALG-1 INteracting protein)
- alg-1 (Protein argonaute-1)
- arf-6 (ADP-ribosylation factor 6)
- daf-4 (Cell surface receptor daf-4;Serine/threonine-protein kinase receptor;receptor protein serine/threonine kinase)
- dyn-1 (Dynamin)
- fpn-1.1 (Solute carrier family 40 member)
- hsf-1 (Heat shock transcription factor hsf-1)
- lgg-1 (Protein lgg-1)
- lst-4 (PX domain-containing protein;Sorting nexin lst-4)
- pmk-1 (Mitogen-activated protein kinase pmk-1)
- rab-5 (small monomeric GTPase)
- sek-1 (Dual specificity mitogen-activated protein kinase kinase sek-1)
- sma-6 (Serine/threonine-protein kinase receptor sma-6)
- vab-3 (Paired box protein 6 homolog)
- vps-34 (Phosphatidylinositol 3-kinase catalytic subunit type 3)
- vps-52 (Vacuolar protein sorting-associated protein 52 homolog)
